Abnormality of the pulmonary veins (HP:0011718)
Homo sapiens, Enrichr library Human Phenotype Ontology

Set type: genes associated with a phenotype
Resource: http://www.human-phenotype-ontology.org/

Genes (9):
- HES7 (hes family bHLH transcription factor 7)
- TBX5 (T-box transcription factor 5)
- MESP2 (mesoderm posterior bHLH transcription factor 2)
- DLL3 (delta like canonical Notch ligand 3)
- WT1 (WT1 transcription factor)
- DHCR24 (24-dehydrocholesterol reductase)
- LFNG (LFNG O-fucosylpeptide 3-beta-N-acetylglucosaminyltransferase)
- GDF1 (growth differentiation factor 1)
- FOXF1 (forkhead box F1)
